Plasmodium knowlesi: curated Gene Ontology annotations
Source: UniProt-GOA
Evidence codes: IDA direct assay

5'-methylthioadenosine deaminase activity (molecular function, GO:0090614)
- ADA (Adenosine deaminase): enables, IDA PMID:19728741

adenosine deaminase activity (molecular function, GO:0004000)
- ADA: enables, IDA PMID:19728741
